Organism: Saccharomyces cerevisiae S288C
Source: Saccharomyces Genome Database phenotype annotations

Genes whose perturbation gives this phenotype (40):
- KRE1 (Kre1p): null, systematic mutation set, weak sensitivity PMID:14661025
- CLC1 (clathrin light chain CLC1): null, systematic mutation set, strong sensitivity PMID:14661025; null, systematic mutation set PMID:15937126
- VMA16 (H(+)-transporting V0 sector ATPase subunit c''): null, systematic mutation set, strong sensitivity PMID:14661025
- VMA7 (H(+)-transporting V1 sector ATPase subunit F): null, systematic mutation set, strong sensitivity PMID:14661025
- VMA10 (H(+)-transporting V1 sector ATPase subunit G): null, systematic mutation set, strong sensitivity PMID:14661025
- VPS1 (dynamin-like GTPase VPS1): null, systematic mutation set, weak sensitivity PMID:14661025
- YDR114C (uncharacterized protein): null, systematic mutation set PMID:15937126
- BTS1 (farnesyltranstransferase): null, systematic mutation set, moderate sensitivity PMID:14661025
- FKS1 (1,3-beta-D-glucan synthase): null, classical genetics PMID:7510323; null, systematic mutation set, strong sensitivity PMID:14661025
- VMA2 (H(+)-transporting V1 sector ATPase subunit B): null, systematic mutation set, strong sensitivity PMID:14661025
- CAX4 (dolichyldiphosphatase): null, systematic mutation set, strong sensitivity PMID:14661025
- VMA13 (H(+)-transporting V1 sector ATPase subunit H): null, systematic mutation set, strong sensitivity PMID:14661025
- DRS2 (aminophospholipid-translocating P4-type ATPase DRS2): null, systematic mutation set, weak sensitivity PMID:14661025
- VPS15 (ubiquitin-binding serine/threonine protein kinase VPS15): null, systematic mutation set PMID:15937126
- ESS1 (peptidylprolyl isomerase ESS1): null, classical genetics PMID:11708797
- RIB4 (lumazine synthase RIB4): null, systematic mutation set PMID:15937126
- AFT1 (DNA-binding transcription factor AFT1): null, systematic mutation set PMID:15937126
- PGM2 (phosphoglucomutase PGM2): null, classical genetics, YPGal (2%) PMID:10681519
- VMA11 (H(+)-transporting V0 sector ATPase subunit c'): null, systematic mutation set, moderate sensitivity PMID:14661025
- RNR1 (ribonucleotide-diphosphate reductase subunit RNR1): null, systematic mutation set PMID:15937126
- CYS4 (cystathionine beta-synthase CYS4): null, systematic mutation set PMID:15937126
- VPS34 (phosphatidylinositol 3-kinase VPS34): null, systematic mutation set PMID:15937126
- VMA6 (H(+)-transporting V0 sector ATPase subunit d): null, systematic mutation set, strong sensitivity PMID:14661025
- PHO85 (cyclin-dependent serine/threonine-protein kinase PHO85): null, systematic mutation set PMID:15937126
- PMT2 (dolichyl-phosphate-mannose-protein mannosyltransferase PMT2): null, systematic mutation set, weak sensitivity PMID:14661025
- VMA4 (H(+)-transporting V1 sector ATPase subunit E): null, systematic mutation set, moderate sensitivity PMID:14661025
- VPS16 (tethering complex subunit VPS16): null, systematic mutation set, moderate sensitivity PMID:14661025; null, systematic mutation set PMID:15937126
- VPH2 (Vph2p): null, systematic mutation set, strong sensitivity PMID:14661025
- THP1 (Thp1p): null, systematic mutation set, strong sensitivity PMID:14661025
- RGP1 (Rgp1p): null, systematic mutation set, weak sensitivity PMID:14661025
- VMA22 (Vma22p): null, systematic mutation set, strong sensitivity PMID:14661025
- VMA21 (Vma21p): null, systematic mutation set, moderate sensitivity PMID:14661025
- SAC1 (phosphatidylinositol-3-phosphatase SAC1): null, systematic mutation set, weak sensitivity PMID:14661025
- SHP1 (protein phosphatase regulator SHP1): null, systematic mutation set PMID:15937126
- GAS1 (1,3-beta-glucanosyltransferase GAS1): null, systematic mutation set, moderate sensitivity PMID:14661025
- KEX2 (kexin KEX2): null, systematic mutation set, moderate sensitivity PMID:14661025; null, systematic mutation set PMID:15937126
- YKL118W: null, systematic mutation set, strong sensitivity PMID:14661025
- VMA3 (H(+)-transporting V0 sector ATPase subunit c): null, systematic mutation set, strong sensitivity PMID:14661025; null, systematic mutation set PMID:15937126
- VMA5 (H(+)-transporting V1 sector ATPase subunit C): null, systematic mutation set, strong sensitivity PMID:14661025
- VMA9 (H(+)-transporting V0 sector ATPase subunit e): null, classical genetics PMID:14970230; null, systematic mutation set PMID:15937126

Phenotype: resistance to chemicals: decreased (cyclosporin A)
Parent terms: is a resistance to chemicals: decreased
